Relations of Homo sapiens RPE65 in MSigDB transcription factor motif sets, through Pathway Commons

RPE65 has its expression controlled by CDX2; FOXA1; NF1; NKX2-1; POU3F2.